Organism: Homo sapiens
Source: ChEA3, ENCODE ChIP-seq library
Content: genes bound by the factor in one ENCODE ChIP-seq experiment

Putative targets (1828):
SYP QTGAL TIFA HM13 SPRYD4 TRPV2 COPS7B DYRK1B SETDB1 REXO2 APBB1IP ZNF701 NANOS1 CPNE4 ZNF649 ADD2 ANAPC16 GEMIN8 TMEM101 CTU2 TSFM NLE1 NEURL3 GALNT12 FSCN1
SCIMP ARMC7 SULF2 PRKCE RLF HECTD3 DUS2 CLGN TAF15 SLC48A1 GLTP SLC7A6 TRPC2 ZNF284 CDS2 TYMP KIAA0232 CGB2 ATP6V1G2 RGS9 CEP78 HOTAIRM1 C1R MRPS34 MRPL1
VSTM4 MIR3124 SEC24D POLR2J3 BCOR CHMP6 EIF2B4 MTFMT TUBGCP5 TULP3 GNPDA1 CCNG1 IFI35 ZNF26 DBIL5P FBXO25 PAICS RPL26L1 HSD3B7 YTHDC1 H1-10-AS1 RAB5A MIEN1 UBAC1 ESF1
IDH3G RRP8 FAHD2B UBTD2 COX8C CYB561D1 ZNF485 LCN8 SNORD100 ULBP1 CCDC88A N4BP2L2 TMEM102 FAM53B PPP1CA UBE3D SMIM11 KCTD12 EML5 CDADC1 RPRD1A FADS1 KL SPTB RTN3
FAM162A DVL1 PLCXD2 UTP15 DCAF5 TJP2 ACAT1 ACBD6 PIGW CNOT7 ELOVL7 AJUBA TRAF4 EPRS1 TM2D3 TNFRSF13C ATL2 NSMCE1 ANTKMT CELF1 ZNF497 PES1 SCRN3 SPIN4 CHD9
WIF1 MIR592 SLC27A3 RIC1 COL19A1 RNASET2 QSOX1 TOMM6 NDUFB6 MYO18A GSTP1 MRM3 DCTN4 PAN3-AS1 MUS81 MIPEP ACTR3C FTO ABCD2 MRPS31 LRCH1 NDUFS3 LNPEP TRPS1 TRAFD1
ITGA1 ALDOC TALDO1 MKNK2 SACK1H TUBBP5 PPME1 MTCH2 ZFP36L1 JDP2 SNCB RABGGTA CD70 SLC9A5 PINK1 CD1D ZCCHC18 MTRF1 FOXK1 ATXN1 ZNF554 HSBP1L1 GPR101 NDUFB11 ALG5
FAM47E-STBD1 EIF4B CDKN2B-AS1 DECR1 AMZ2 RFC4 KIZ ANKRD10 NAA20 DFFB SLC19A2 PTPRK SLC35A3 CDYL2 LRRC15 DYNC1I1 PRPF4 NDUFAF4 HNRNPK CES3 PIGF DDX46 MRPL19 DRAM2 DPH1
HSPH1 OSR2 HS1BP3 MRI1 ANKRA2 FGR NKIRAS1 RNF216 DLAT RBM48 POFUT2 TMOD1 SLC25A4 ZNF783 STARD4 TWF1 LMBR1L ZNRF2 PDHA1 TXN2 RPUSD4 RGPD8 ABCA17P TDRD12 CTR9
CHD1L WDR90 PHAX TOX4 EIF3G TMSB4X NOCT PNMT ZNF286B LRRFIP2 TXNL1 LY9 CA5B HIC1 DDOST CLYBL ZPBP UBAP2 RB1 CCDC7 OSBPL3 HOMER3 DPP7 ZC3H7A BCAT2
ATP6V1C1 PITPNA NFKBIA COXFA4L2 MAP3K20 RNF166 FNTA PMPCA OSGEPL1 EIF4G3 CCNJ MIR301B TRAF1 EIF4EBP3 XRN2 FBXL9P CFAP263 BOLA3-DT R3HCC1 FGD6 ERO1A NECAP2 ATOX1 FAM13B DESI1
ARMCX6 WDR48 HS3ST3B1 TMEM150A TP53I11 EPN2 HSP90AB1 MALL MCM3AP-AS1 MOB3B ATG10 SLC35D3 RNF32 CIRSR SLC9C1 CSTF3 TEX22 POLR2J RPTOR TSSK3 TMEM223 MDN1 ANO6 SEPTIN2 BAK1
ACAP1 TACO1 SRSF5 THSD1P1 IGFBPL1 RCAN2 MLF1 TCIRG1 MTMR9 IQCB1 SPATA13 SLC49A4 ANKRD20A11P CCDC6 NGFR SYCE3 SLC25A40 DET1 LDB1 TRAF3IP2-AS1 NAPB MIR4754 REEP5 TRAPPC4 ERCC5
SLC16A9 CAMK2D ZFYVE9 NUDT14 RPP40 RPL28 PIP5K1B SPOP RASGRP1 MRPL58 ZNRD2 MMP17 PAIP1 ZNF14 ZBBX TPPP3 TUBA4A JADE1 DCP1A YKT6 DACT1 MBNL3 SYTL2 MSTO1 RAC2
EEFSEC FAM43A TMC4 XRCC6 IL17D EIF3J TOR2A MIIP RPS27L WDR18 AMIGO3 RIOX2 LRRC20 ERI1 PLK3 CIITA THYN1 IFFO1 NONO EXO1 NEDD4 CPE REV3L ATP6AP1 DCAF10
ANXA7 S1PR4 POMT2 ZNF740 KCTD11 DUSP12 GABPB2 AK2 ADSS2 ZSCAN12 SCO2 IRF2BP1 PCNX1 SGCE DLG3 ZNF10 GNAS-AS1 IMPDH2 NKRF FOXN2 RNF141 IER2 TPST1 ESYT2 MIR4515
SRP68 EID1 CHMP5 AHI1 SCRN2 SCAF8 SH3BGRL3 IFI27L2 EXOSC3 DYNLT2B PRAF2 RPL3 NBN SLC5A5 NAE1 RBX1 TFIP11 RAD21-AS1 ARMCX2 HES6 OTUD1 SLC25A13 RPS15 RIMKLA MEST
NETO2 PARK7 HEBP2 ACBD3 MRPL45 COPS8 TMEM51 ZNF180 F5 VPS37D ZNHIT1 CTDP1 ABR AFG3L2 CILK1 RPS6 MIMS1 ZBTB48 ATAD1 FBXO43 KITLG MED12L TIPARP-AS1 AARS2 IRAG1-AS1
ZNF503 SLC25A48 CCDC66 ADAM32 SLC25A38 MDP1 PPIF NMUR1 MREG RBM47 IPO8 STYX SDC1 POLR3G NCOA3 WDR24 GUSBP2 DDAH2 ACO1 LIX1 MZB1 ZKSCAN8 ZNHIT6 BEND3 CHEK2
AANAT SYN3 LCOR HLCS RCHY1 MTF2 LRIF1 CREB3L4 PSIP1 MYL6 ABCA15P IRAK2 SAMD14 COG3 ZBTB7A SNHG6 ATRIP ANKRD13C-DT FBXO46 MTHFD1L PTPN13 DYNC2I1 MED17 TOM1 SRFBP1
CFAP58 ZNF428 NGLY1 PDCD1 SH3RF1 DEF6 DOP1A SIRAL1 RCC2 SNU13 POT1 RNF224 ANKRD26 PRDM1 FMNL1 SLC35A1 RIMS1 SLC25A29 INO80D POLR3B JMY LCORL KCTD19 VWA1 NDUFA13
CT45A1 NDUFB7 POFUT1 ARL2-SNX15 TXNRD2 NDST3 SNORD32A PTDSS2 HPDL FZD4 HNRNPLL ATG7 MAN1B1 PRKAG2 AAMP JAK2 NR2F1-AS1 FAM149A ENO2 CRBN XAF1 NUDT17 UPRT GCHFR SECISBP2L
CNOT2 PTK2 RPL39L VPS37A PIK3IP1 HCK TFAP4 SRBD1 VAC14 HECTD2 POLE3 PPAT ACSL1 CCDC77 RABEP1 KLHL27 CCDC28A CDKN2B SLC35B1 MED14 IGDCC4 IL12RB2 EPS8 BTC NUP43
VAV1 NUDT15 ISL2 CHN1 CYP2U1 CDKN1C SLC8A3 RAPGEF5 COPE FNTB GSE1 CROCC GPATCH3 DCAF7 MRPS17 ADAM17 RBM3 ZNF318 SFI1 SAMM50 FLOT2 MKRN2 SPECC1L PRKAR2A ATP23
SSU72 ZNF525 ITGB4 ZNF48 METTL2B PRR14L SLC25A51 VPS39 TSEN34 ASPHD2 H1-1 BLTP3A TMOD3 NAA38 CBR4 PTPN4 COMT SPCS2 FBXO34 MIR130A UTP3 IL7 CLCN7 ITGB7 OSM
ANKIB1 GNB1L RANBP6 GXYLT2 SELL ADORA2A NUDT8 ARL2BP B3GAT3 FAM3A RPL18A ZNF268 MAP4K5 HPD HLA-DRB5 IFNL3 SLC75A1 RAPH1 CHGB IL6R ZNF511 IRF8 SCO1 SGMS1 PTPDC1
FAM78B PRKAR1B CASP3 OSBPL6 DCAF1 KIF5A SLC25A45 SLC35A2 RAB9A HAGH PNPLA7 NPPC ARG2 P4HA1 GIGYF2 RPL7L1 CARS2 RFXAP C1QL4 NCKIPSD SYVN1 ARHGAP11A GPR63 NUP54 CDC37L1
PPP1CB FNIP2 ACCS MEGF9 ACSL3 DNASE2 TRIB1 FAM66A CBX8 UQCRFS1 PPP1R37 DPY19L1 GIT2 CCSER2 KDM1A CAMK4 PSTPIP1 NDC1 APOBEC3G UQCRH PAIP2B LAMP1 TMEM11 ELMOD1 GPBP1
CTCF SNORD124 IRF9 ZNHIT3 FAM8A1 VCF2 ARAP2 SPAST RNU11 ZC3H7B POMP NIP7 GOT2 DENND10P1 PTGER1 CAB39L CC2D1B ISG15 ARFGEF2 HBEGF LAMC1 PLCG2 CCDC83 UNC50 WDFY2
PKN2 TRAM1 ATAD2B BAG1 SPECC1 MAP3K15 DNAJC22 CLU NCOA5 SLC1A1 HCFC1R1 ANK3 ADAMTSL5 LINC00240 AFF1 CALB2 LPIN1 DCTN1 TEN1-CDK3 UBAC2-AS1 GJA3 PRDX5 PARP14 NR6A1 RNF146
ATP8A1 TSPYL2 PMPCB FYCO1 METAP2 RINT1 GUCY1B2 FOXO1 DENND6B CRIP3 TAF1C CCR6 MIR4322 MIR22HG UQCR10 IFT52 PIK3AP1 FITM2 ZNF805 SFR1 MOB2 BRAP SLC44A3 TEN1 COPZ2
FASTKD4 NBL1 MOB1B VRK2 PAG1 WASHC4 MED28 MLF2 SMPD4 TRMT6 CGB1 ALX4 INTS12 SF3A1 SERGEF SLC14A2 SDF4 TRIAP1 ZNF23 SOCS2 ORMDL1 UBE2E1 MIF MAL NR4A3
CATSPERD KLHDC2 MARCHF3 QDPR RELT TNKS STK25 ZNF785 KLHDC1 TM7SF2 FIS1 OXCT1 INPP5B GNPDA2 PCGF6 ZNF589 ARHGAP4 H1-10 SPAG7 CYRIB USP2 GJC3 HSD17B6 GAMT HNRNPUL1
DDX51 SLC36A1 RPL36A PCDHGA2 TPGS2 HDAC2 POGK CYTH4 MTAP FUS ZNF562 UBP1 LARS2 RRP1 SLC17A9 EXOSC1 PBLD RPL36 STEAP1B LPAR1 CD47 SCAP KPNB1 MAN2A1 RNF2
DRC2 VAMP1 TEX261 HTR1E RGS5 ECHDC2 COG8 ARL8B AFTPH RHOT1 RNF220 GGACT PCDHB10 ACP2 CNPPD1 PRDX4 PDSS2 EXOSC7 TAMM41 GAB1 EP400 ST8SIA4 HERPUD2 DHX34 EFHD2
NUBP2 DDX19A TICAM2 LRRC57 SCAMP1 PCDHGA12 MIR1281 HAUS2 TRMT44 PRDX6 XKR9 CYB5R4 KCNA3 OCRL AKAP1 CREG2 NHEJ1 FOXK2 DEF8 COQ10A ELMO1 NEMP2 CUEDC2 KCTD7 TSC22D4
VPS33A RIF1 TOMM20L CREBZF NRF1 GRIK4 NF2 SNHG15 ALCAM PLK2 GYG1 FTSJ3 APOBEC3F MAPK1IP1L MAX HRAS NPL MLST8 EIF2D YBX3 POLR2C ZNF516 IFT38 MIR663A CFP
KBTBD4 ENDOD1 LYN STAP1 FRA10AC1 ZNF767P TTC14 ASAP3 SOCS5 TEX10 STIP1 H3-3A SYNE2 ATN1 MPHOSPH6 EIF1AD YDJC DDHD2 EMC6 GALNTL6 FKBP11 LGMN ZNF770 RPL4 MRPL55
ZDHHC9 ICA1L SFRP4 CENPS-CORT SLC15A3 COL6A4P1 PATL2 CEP57L1 IER3IP1 TOR1AIP1 SELPLG METTL2A ERBB3 EEF1A2 TTBK2 MS4A15 CSNK1G2 L3MBTL4 ARL2 PLCXD1 FNDC1 HCG25 ZNF814 WNT10A PPCS
NUCKS1 GSTM4 GTPBP10 MCOLN1 NCOA4 SIRT4 KDELR1 SLC25A15 ACKR3 UBOX5 SERPINB9 ABCD4 FZD3 THUMPD1 DCLRE1B ZSCAN25 PTRH1 G3BP1 MOXD1 USP20 GRAMD1C WDHD1 ZNF781 H4C5 FMNL3
BLOC1S5-TXNDC5 TMBIM1 GEM HNRNPH3 TCP11L1 SIX3 MIR2277 PALM3 UBB TMEM198 XYLB SOS1 EPHX2 COIL TRIM52 ASB8 HIVEP2 PDLIM1 METTL4 RNLS OMA1 IFITM2 CLIP1 KAT2A TMEM37
GTF2B LARP1B MED19 MRPL38 PSMG1 ATG16L1 B4GALT2 TOMM22 RPL36A-HNRNPH2 ATP6V0E2 WARS2 ICE2 ASL IFT74 PCDHGB5 CCND2 GTF2IRD2B MYADM ZCCHC7 MYCBP2 PEX14 BICRA MECR CASK FAM156A
FANCB RAD23A RAB11FIP2 PPIP5K1 CERK YME1L1 FAM76B FGF9 DUSP4 CCDC154 DGUOK NDST2 TLR10 RBM10 TCL1A TTC5 MINDY3 BRF2 HSF2BP SKIL FBXO7 EBLN3P H4C4 ATG16L2 CHDH
SPPL3 PKD2L2 MIR3714 ABLIM2 HYKK FAM66E RMDN3 COMMD6 PSPC1 MSRB2 IRF5 FAM66C BCRP2 KCNN3 THOC6 ASAH1 TMEM150C ZNF500 PIGL PRDX3 PIGG MCOLN3 KCTD17 YWHAH KIF18B
DNMT1 CCT6A3P ACOX3 GLG1 NUF2 EMC4 OGFRL1 RTTN TMOD2 LRRC59 KCNMB4 AHCY ERF ACTA2 B3GALNT2 AAAS AHI1-DT PELI2 CD320 CATSPER4 STYK1 FHIP2A CDC42SE1 FIBP MCFD2
ALOXE3 CCZ1B TMEM39A TMEM18 MTFR2 SERPINB9P1 MLLT11 HPS1 HOMER1 TICAM1 NCAPH2 ZNF398 FAM161B PXT1 CHAC1 FAM131C ANKS6 COPS9 RFESD CNNM3 SAAL1 WFDC10A ACTR3B NCKAP1 RSPH3
FRMD4B PEX5L TAGLN2 SLC35E2B POLDIP3 ATF4 NSRP1 ATP11B FXR2 LRRC71 PI4K2B MAU2 STRBP TUBB4B SUDS3 ZNF282 JRK B4GALNT1 CCDC13 KRI1 NUMB NFKBIL1 AKAP5 SAE1 ABCB10
GUSBP4 ACAD10 RAP2C RERE CSDE1 SAT2 PPM1J THAP6 IFNAR1 MLH3 CRIPT DENND3 SIRT1 TTF1 ZSCAN23 TRPC4AP TIMP2 COQ10B PHF21A MCIDAS TUBB6 RHBDD2 PI4KA SLC16A1 BRCA2
DNM1 PXMP4 DNASE1L1 ZNF280B DOK3 N4BP2 SLC2A5 COMMD8 MTHFS ZNF544 TMED1 ZNF140 CDC26 DDI2 SKAP1 GOLM1 TUBB4A SF3B5 GRIN2C CDKN3 ZMAT3 IVNS1ABP TOMM34 SEC13 DDX19B
GDE1 AMD1 ARRB2 PARM1 RAB39B OTUD4 GDPD1 ZW10 RASGRF2 WRAP73 KIF5B ZFY PRSS35 RAB14 NCKAP1L GALNT14 LENG1 THOC1 DNAJC21 EDF1 IFT46 RSPH14 TRO LRP8 ENOSF1
MTDH ABHD3 KIAA0319L SPATA7 RGS6 PTTG1 FAM199X CCDC117 ASCC3 PIGC CYP2R1 CIPC KIAA0040 ADGRG6 FCHO2 IL6ST RNF216P1 SOCS4 DRG1 FAM133B PRKX TTLL4 MAST1 MVB12A TRAPPC2L
POLR2F FZD2 INTS9 SYPL1 ZSWIM7 RGS10 ANGEL1 GPR176 EPDR1 FANCD2 AMZ2P1 GATC SNRPD1 DIRAS2 PIK3R1 ROPN1B SIRT3 TMX3 FBXW5 SPINK2 ZNF160 PLEKHA8 NOAZFP IDE PSD3
SREK1IP1 KLHL7 TBX1 PANK2 APOL1 STAG1 MICALL1 SYNRG NDUFV1 TSG101 MRPL40 AKAP7 NTMT1 ZNF174 PIR SMNDC1 CCZ1 NUCB1 TMX4 RDX FOXA3 ZNF746 TMED3 CHAC2 YIPF2
PIGA FMR1 BLOC1S4 STK16 MRPL10 ATG3 RNF138 PLEKHA8P1 SPN PRPF40B H3P6 ONECUT1 ZNF425 CR2 QKI CREBBP MTMR9LP CNEP1R1 UCHL5 ARL4A MNMIP1 MYH9 OAZ1 DOCK8 RUFY4
TBL3 TAF7 TIMCC PCDH15 ARPC3 RSPH1 SLC19A1 PODNL1 SNHG12 CMTM3 OSTF1 GPRC5B BHLHE41 SRRM3 SIN3B JMJD1C CLCN5 P2RY1 TRABD RAB21 CBLN2 SPIN3 ZC3H10 HARS1 H4C8
MICAL3 TTC39A ZNF148 DUSP23 IGLL3P PDZD9 RRP1B RPS6KA5 TXLNB MCOLN2 POLR2H EEF1AKMT2 UBE2Z POU2AF1 H1-4 TIPRL CCDC102B CDC50A RBBP8 ARL1 NUFIP2 PARD6A SLC37A3 ABCB7 RFT1
RANBP2 UQCC1 KHDC4 MIR4741 DDX52 ATG4C CACNB3 TPD52 ASF1A LSR GLUD2 MIR4697 TBPL1 ABCC10 TBPL2 HYCC2 GSTZ1 CUX1 MAP4K1 ELL CENPS C8G MIR3188 KDM3B CRACR2B
GSPT2 EIF4E2 ATL1 TMC5 MRPS2 LRRC36 AXIN1 FAM66B SNORA17A GABPA ARID1B RWDD4 ZNF775 DUSP11 FDX2 GRK4 WASF2 HMGN4 CREB1 FCSK RAB6A ADAM22 PKP4 RBM7 ALDH7A1
TOB2 ERICH1 STIM2 IRF1 H4C2 ANKRD31 ZNF266 RWDD3 MPPED2 PCDHGB4 ANKRD46 FASN ZNFX1 VPS8 TOM1L1 RBPJ SNX27 TMC7 KLF12 ARL6IP1 DTD1 NPHP4 ELAVL4 TXNRD1 CD38
GMCL1 SASH3 UNC5CL SRRT SNHG11 HAUS5 RXYLT1 ZNF850 PCDHB13 EIF2B1 GNPTG LUZP1 DDIT4 MRPL23 STEAP1 PLXNC1 GTSE1 ZDHHC6 COMMD9 VPS72 MARF1 RNASEK PSMC3IP DNAJC11 SH3BP1
NABP2 ZNF697 ZBED3 MIR4710 PUF60 WNT11 CEP350 MNAT1 PDCD6IP ITPRID2 MICAL1 ZC3H14 ANKRD13C FTL HIBCH GGA2 ULK3 KCNQ1OT1 COTL1 RAP2B MIR22 CDK5RAP1 PCDHGA11 SENP6 NRG2
TMEM184A KCNJ11 NSUN6 NDC80 NTHL1 ASPH HEATR5A ALKBH5 GUCY1B1 OVCA2 ZXDC B3GALNT1 NT5DC3 EHD2 SLC30A9 NFXL1 HAAO RDH13 RUBCN POLR1F CAD TCTN1 TPTE2P1 ZNF341 MEAF6
HSDL2 LPIN3 NDUFA7 PARL PAK1 SEMA7A CDC25B LIN7B ZNF219 CISH CHP1 SNAI3-AS1 MBD2 NEK5 FBXO4 TRADD NFKBIB THAP3 RARS2 CNIH1 NEDD9 CIB2 EME2 NLRX1 DDX6
EIF5 GLB1L ZRANB2 TK1 IRS2 KDM6A PPRC1 CDCA7 ECHS1 PPIH AADAT PPP6C LRFN2 NDUFAF3 RBBP6 FIGNL1 ARIH1 LHFPL6 PGAM1 ABCA7 HNRNPA2B1 RNF6 GUK1 BOLA3 PHC3
CD247 RSF1 VDAC2 ZNF468 RPS4X HMOX1 COPS4 CPAP MMP10 SUPT3H CD24 UBA6-DT CITED4 SUGT1P3 MOCS2 SLC35B4 RAB38 GTF2H2B RPF2 RNASEH1 SLC35E3 GTF2H5 SDF2L1 CD300A TIMM22
FAM171B KRTCAP2 SP4 MRPL12 WASHC2EP MMAA SERINC3 NKAPP1 USP25 SLC26A6 SNRNP40 DENND10 FRY ZNF674 WDR5B DNAJC30 N4BP1 PSTPIP2 PNPT1 CDK6 VASP CALCOCO2 PPP3CA LUC7L MED26
NDUFV3 GET4 RSAD1 IFT70A GBA1 ZNF548 KLHL23 PQBP1 FUT4 SMC5 RANBP9 ZNF791 SSRP1 RNASEH1-DT MYO1G ATP5ME GALNT4 ABHD1 GADD45G PSMD4 FADS2 MIR3939 NOXA1 CLINT1 RALGAPA1
HSPA2 NMU ZC3H13 H4C13 RNF34 ITGAL INPP5A KAT2B KIAA1191 FMNL2 NSMCE3 EFNB1 PSAP FAHD1 RAPGEF3 CCBE1 NUDT4B AREG GLOD4 SLC27A2 RRAGD DCAF16 LRRTM3 TMEM255B GAPVD1
TMED9 STXBP2 MIR100HG ABLIM3 ACVR2B IRAK4 TAFA2 RSBN1L IER5L MYL12B API5 PDCD7 PFKFB3 ACTL8 MDM2 FYN TBKBP1 ALG13 TBC1D10B C2CD4A SLC37A2 ZNF319 MIR718 CHCHD5 DNMT3A
TBP NUDT16L1 DDX50 PRPF39 MELTF-AS1 MDC1 IBA57 SLC25A36 TMT1B DOCK3 ZCCHC9 GYS1 AMOT NPRL2 GPS2 DEPDC1 PFN1 HERC5 COA5 STK17B NANP PAIP2 CLOCK ZNF862 GLIS3
HSPA4L INO80E DNAH6 SOAT1 PTPRM AP1S3 DENND5A BAHD1 ATP6V0B RSPRY1 METTL9 CDK17 PARP1 VWA8 SGSM3 MIS18BP1 ATG2B POLR2J2 STK11 TUBE1 KATNA1 ERMP1 TPD52L1 NINJ2 ESAM
UFL1 MARCHF8 RP9P HNRNPAB TCTN3 DCUN1D5 BCAR3 RNF144A SH3TC1 EZR SNAI1 H4C11 PRTFDC1 KAT5 FABP5 SYNGR1 NOL7 ZNF197 FLRT3 HAUS6 GPR160 PPA2 HTR7P1 ARSA GREB1L
CRLF3 MRPL57 SLC16A14 PEAK1 BCAS4 HDDC3 MTERF4 S100PBP NFS1 SMARCD1 PRAME NUTF2 TOMM5 CETN4P BPIFB4 MFHAS1 PFKFB4 ITPK1 IQCC BNIP1 DYNLL1 ENTR1 EIF2AK1 NBEA TCN2
PLPP6 EP300 MIR4683

Experiment (factor, cell type, genome): CTCF GM19239 HG19
